estriol
Homo sapiens, DSigDB

Evidence: PubChem bioassay activity

Targets (4):
- AR (androgen receptor): Potency 6.9167 uM; Ratio Potency (uM) 13.8006 uM; Potency 18.9959 uM; Ratio Potency (uM) 20.1215 uM
- CACNA1H (calcium voltage-gated channel subunit alpha1 H)
- ESR1 (estrogen receptor 1): Potency 0.0007 uM; Potency 0.0015 uM; Ratio Potency (uM) 0.00206539 uM; Potency 0.0024 uM
- NR3C1 (nuclear receptor subfamily 3 group C member 1): Potency 11.9856 uM; Potency 38.8952 uM
